Organism: Homo sapiens
Source: miEAA, GO Annotations indirect mature

microRNAs (9):
- hsa-miR-6855-3p
- hsa-miR-129-5p
- hsa-miR-411-5p
- hsa-miR-4513
- hsa-miR-4499
- hsa-miR-4463
- hsa-miR-335-5p
- hsa-miR-151a-3p
- hsa-miR-487b-3p

microRNA set: group II metabotropic glutamate receptor activity (GO:0001641)
